Organism: Homo sapiens
Source: Enrichr library Virus-Host PPI P-HIPSTer 2020
Set type: human proteins that interact, or are predicted to interact, with a virus or viral protein
Resource: http://phipster.org/

Genes (16):
BAG3 ARHGEF4 SFN FN1 YWHAB STAT3 GRB2 NPM1 YWHAH YWHAQ STAT1 SRC YWHAE YWHAZ SUMO2 YWHAG

Set: Human rhinovirus B5 2A
